Peroxisomal ubiquitin ligase retrotranslocon complex (PEX-RT)
Drosophila melanogaster, FlyBase gene groups

Identifier: FBgg0001951
Parent terms: subgroup of Peroxisomal targeting system (PTS)

Members (3):
- Pex12 (Peroxin 12)
- Pex10 (Peroxin 10)
- Pex2 (Peroxin 2)
